Gene list: ceramide
Species: Homo sapiens
Database: Harmonizome dataset GeneRIF Biological Term Annotations
Set type: biological term
Association: gene-biological term associations from literature-supported statements describing functions of genes
Measurement: association by literature curation

Genes (121):
- ABCA12 (ATP binding cassette subfamily A member 12)
- ABCA7 (ATP binding cassette subfamily A member 7)
- ABCB1 (ATP binding cassette subfamily B member 1)
- ABCG2 (ATP binding cassette subfamily G member 2 (JR blood group))
- ACOX1 (acyl-CoA oxidase 1)
- AKT1 (AKT serine/threonine kinase 1)
- APOE (apolipoprotein E)
- ASAH1 (N-acylsphingosine amidohydrolase 1)
- ASAH2 (N-acylsphingosine amidohydrolase 2)
- ATF6 (activating transcription factor 6)
- BACE1 (beta-secretase 1)
- BAK1 (BCL2 antagonist/killer 1)
- BAX (BCL2 associated X, apoptosis regulator)
- BCL2 (BCL2 apoptosis regulator)
- BCL2L1 (BCL2 like 1)
- BCL2L11 (BCL2 like 11)
- BCL2L13 (BCL2 like 13)
- BCLAF1 (BCL2 associated transcription factor 1)
- BEST1 (bestrophin 1)
- BIRC2 (baculoviral IAP repeat containing 2)
- CASP2 (caspase 2)
- CASP3 (caspase 3)
- CASP5 (caspase 5)
- CASP8 (caspase 8)
- CASP9 (caspase 9)
- CASR (calcium sensing receptor)
- CCN2 (cellular communication network factor 2)
- CEBPB (CCAAT enhancer binding protein beta)
- CERK (ceramide kinase)
- CERKL (CERK like autophagy regulator)
- CERS2 (ceramide synthase 2)
- CERS5 (ceramide synthase 5)
- CERS6 (ceramide synthase 6)
- CERT1 (ceramide transporter 1)
- CFTR (CF transmembrane conductance regulator)
- CXCL8 (C-X-C motif chemokine ligand 8)
- CYP19A1 (cytochrome P450 family 19 subfamily A member 1)
- DEGS1 (delta 4-desaturase, sphingolipid 1)
- DUOX1 (dual oxidase 1)
- EGFR (epidermal growth factor receptor)
- EIF2AK3 (eukaryotic translation initiation factor 2 alpha kinase 3)
- ELAVL1 (ELAV like RNA binding protein 1)
- ELOVL1 (ELOVL fatty acid elongase 1)
- ENOX2 (ecto-NOX disulfide-thiol exchanger 2)
- EZR (ezrin)
- FAS (Fas cell surface death receptor)
- FASLG (Fas ligand)
- FASN (fatty acid synthase)
- FCGR2A (Fc gamma receptor IIa)
- FLG (filaggrin)
- GBA1 (glucosylceramidase beta 1)
- GBA2 (glucosylceramidase beta 2)
- GBF1 (golgi brefeldin A resistant guanine nucleotide exchange factor 1)
- GLTP (glycolipid transfer protein)
- GNE (glucosamine (UDP-N-acetyl)-2-epimerase/N-acetylmannosamine kinase)
- GNPAT (glyceronephosphate O-acyltransferase)
- GSK3B (glycogen synthase kinase 3 beta)
- GSTA1 (glutathione S-transferase alpha 1)
- HDAC1 (histone deacetylase 1)
- IGF1 (insulin like growth factor 1)
- IL24 (interleukin 24)
- IL6 (interleukin 6)
- INS (insulin)
- KCNH2 (potassium voltage-gated channel subfamily H member 2)
- MAP1LC3A (microtubule associated protein 1 light chain 3 alpha)
- MAP3K11 (mitogen-activated protein kinase kinase kinase 11)
- MAPK14 (mitogen-activated protein kinase 14)
- MAPK8 (mitogen-activated protein kinase 8)
- MIR574 (microRNA 574)
- MMP1 (matrix metallopeptidase 1)
- MSN (moesin)
- MYC (MYC proto-oncogene, bHLH transcription factor)
- NCF1 (neutrophil cytosolic factor 1)
- NEWENTRY
- NOS3 (nitric oxide synthase 3)
- ORMDL1 (ORMDL sphingolipid biosynthesis regulator 1)
- ORMDL2 (ORMDL sphingolipid biosynthesis regulator 2)
- ORMDL3 (ORMDL sphingolipid biosynthesis regulator 3)
- OSBP (oxysterol binding protein)
- PI4KB (phosphatidylinositol 4-kinase beta)
- PLA2G4A (phospholipase A2 group IVA)
- PPARA (peroxisome proliferator activated receptor alpha)
- PPARD (peroxisome proliferator activated receptor delta)
- PPARG (peroxisome proliferator activated receptor gamma)
- PPM1L (protein phosphatase, Mg2+/Mn2+ dependent 1L)
- PPP1CA (protein phosphatase 1 catalytic subunit alpha)
- PRKCB (protein kinase C beta)
- PRKCD (protein kinase C delta)
- PRKCE (protein kinase C epsilon)
- PRKCZ (protein kinase C zeta)
- PRKN (parkin RBR E3 ubiquitin protein ligase)
- PTEN (phosphatase and tensin homolog)
- PTGER3 (prostaglandin E receptor 3)
- PTH (parathyroid hormone)
- PTPA (protein phosphatase 2 phosphatase activator)
- RDX (radixin)
- SAMD8 (sterile alpha motif domain containing 8)
- SF3B1 (splicing factor 3b subunit 1)
- SFTPB (surfactant protein B)
- SGMS1 (sphingomyelin synthase 1)
- SGPL1 (sphingosine-1-phosphate lyase 1)
- SGPP1 (sphingosine-1-phosphate phosphatase 1)
- SMPD1 (sphingomyelin phosphodiesterase 1)
- SMPD2 (sphingomyelin phosphodiesterase 2)
- SMPD3 (sphingomyelin phosphodiesterase 3)
- SOD2 (superoxide dismutase 2)
- SP1 (Sp1 transcription factor)
- SP3 (Sp3 transcription factor)
- SPHK1 (sphingosine kinase 1)
- SPHK2 (sphingosine kinase 2)
- SPTLC1 (serine palmitoyltransferase long chain base subunit 1)
- SRSF1 (serine and arginine rich splicing factor 1)
- TLR4 (toll like receptor 4)
- TNF (tumor necrosis factor)
- TP53 (tumor protein p53)
- TXN (thioredoxin)
- UGCG (UDP-glucose ceramide glucosyltransferase)
- UGT8 (UDP glycosyltransferase 8)
- VAPA (VAMP associated protein A)
- VAPB (VAMP associated protein B and C)
- XIAP (X-linked inhibitor of apoptosis)
